Gene list: Human rhinovirus B52 2C
Species: Homo sapiens
Database: Enrichr library Virus-Host PPI P-HIPSTer 2020
Set type: human proteins that interact, or are predicted to interact, with a virus or viral protein
Resource: http://phipster.org/

Genes (26):
- TERF1 (telomeric repeat binding factor 1)
- ATM (ATM serine/threonine kinase)
- ATP5F1A (ATP synthase F1 subunit alpha)
- YWHAH (tyrosine 3-monooxygenase/tryptophan 5-monooxygenase activation protein eta)
- BRCA1 (BRCA1 DNA repair associated)
- YWHAZ (tyrosine 3-monooxygenase/tryptophan 5-monooxygenase activation protein zeta)
- ATP6V1B2 (ATPase H+ transporting V1 subunit B2)
- PSMC4 (proteasome 26S subunit, ATPase 4)
- YWHAB (tyrosine 3-monooxygenase/tryptophan 5-monooxygenase activation protein beta)
- TAP2 (transporter 2, ATP binding cassette subfamily B member)
- TK1 (thymidine kinase 1)
- SRC (SRC proto-oncogene, non-receptor tyrosine kinase)
- YWHAE (tyrosine 3-monooxygenase/tryptophan 5-monooxygenase activation protein epsilon)
- PKM (pyruvate kinase M1/2)
- SPG7 (SPG7 matrix AAA peptidase subunit, paraplegin)
- PSMC3 (proteasome 26S subunit, ATPase 3)
- PAICS (phosphoribosylaminoimidazole carboxylase and phosphoribosylaminoimidazolesuccinocarboxamide synthase)
- PSMC6 (proteasome 26S subunit, ATPase 6)
- STAT1 (signal transducer and activator of transcription 1)
- VCP (valosin containing protein)
- GRB2 (growth factor receptor bound protein 2)
- PSMC2 (proteasome 26S subunit, ATPase 2)
- PSMC1 (proteasome 26S subunit, ATPase 1)
- YWHAG (tyrosine 3-monooxygenase/tryptophan 5-monooxygenase activation protein gamma)
- TERF2 (telomeric repeat binding factor 2)
- YWHAQ (tyrosine 3-monooxygenase/tryptophan 5-monooxygenase activation protein theta)
